Organism: Mus musculus
Source: miEAA, miRWalk GO mature

microRNAs (48):
mmu-let-7b-5p, mmu-miR-106a-5p, mmu-mir-10a, mmu-miR-10a-5p, mmu-miR-124-3p, mmu-miR-125b-5p, mmu-miR-130a-3p, mmu-miR-133a-3p, mmu-miR-136-5p, mmu-mir-137, mmu-miR-140-5p, mmu-miR-149-5p, mmu-miR-15a-5p, mmu-miR-17-5p, mmu-miR-181a-5p, mmu-miR-190a-5p, mmu-miR-195a-5p, mmu-miR-199a-5p, mmu-miR-19b-3p, mmu-miR-1a-3p, mmu-miR-206-3p, mmu-miR-20b-5p, mmu-miR-223-3p, mmu-miR-24-3p, mmu-miR-26a-5p,
mmu-miR-2861, mmu-miR-297a-5p, mmu-miR-29a-3p, mmu-miR-29b-3p, mmu-miR-301b-3p, mmu-miR-30e-5p, mmu-miR-324-3p, mmu-miR-33-5p, mmu-miR-340-5p, mmu-miR-346-5p, mmu-miR-34a-5p, mmu-miR-34b-5p, mmu-miR-362-5p, mmu-miR-425-5p, mmu-miR-449a-5p, mmu-miR-470-5p, mmu-miR-483-3p, mmu-miR-541-5p, mmu-miR-758-3p, mmu-miR-7b-5p, mmu-miR-9-5p, mmu-miR-92a-3p, mmu-miR-93-5p

microRNA set: GO0003714 transcription corepressor activity
